H2795
Homo sapiens, Harmonizome dataset COSMIC Cell Line Gene Mutation Profiles

cell line derived from -666 (Catalogue of Somatic Mutations In Cancer)

Set type: cell line
Association: gene-cell line associations by mutation of gene in cell line
Measurement: gene mutation by data aggregation

Genes (197):
RACGAP1, PDE4A, OR51T1, SLC2A8, SSH2, ZNF878, GTF2IRD1, ARNT2, MELTF, ZNF782, AMY2A, KRT31, LOXL4, PGR, DENND4A, CEP135, CSPG4, ACLY, DCAF5, AMN, ZBED2, CLCNKA, MUC4, GRK7, OR5H14,
SLC1A4, DNAH17, ERN2, CYP4F8, LILRA4, LAMA5, SHANK2, VSIG10, SYNE3, SPATA31A6, CMYA5, ZNF107, TRIM62, ANKRD36C, PPP1R13L, PIDD1, CACNA1I, CDH23, UNK, MAPK13, TROAP, SIAH3, PHAX, SLC14A2, ACSF3,
CFAP65, SETD2, RASGEF1C, CUEDC1, GIMAP4, COG7, MYH1, SLC24A5, PRRT3, CREBBP, MFSD6L, GNL2, DPY19L1, CDKN1A, ASPSCR1, LIMD1, CTNNA1, RBMS2, SQLE, MAPKAPK5, LRRC63, HLA-C, TACC1, CNRIP1, FRG2C,
PAPSS1, EXOC3L4, CSF1R, FBXO15, PLEKHG3, SMC6, GYPB, MYT1, ACTL9, RRP7A, ALKBH4, HLA-A, DNAJC18, WHRN, CCDC57, MOB4, TMEFF2, HLA-DQA1, TRAF7, KIFC2, FITM2, ADAMTS15, VPS8, ZNF512B, FAM201A,
SRP68, ARL5B, ARHGAP17, OR2AK2, HEXB, SUGP2, BTAF1, ADAMTSL2, TNN, NR2C2, GHR, VAV2, BAP1, PIK3R5, SAMD4A, AP3B2, CLEC16A, MAPK7, PKP1, RASSF9, TRMT1, KIAA1671, P3H3, PDE8B, PLEKHN1,
RBM27, ZNF619, INF2, FLT1, MYLK4, PCNX3, NT5C3B, CACNA1B, KRTAP16-1, EIF4E2, FBH1, PGBD4, PNMA8B, MYT1L, SNAP91, EPB41L4A, HS1BP3, FAM193B, ASPM, PRUNE2, AMBRA1, CBY2, TSKS, STK11, NTSR1,
ELOVL3, NAB1, CNOT1, CLSTN1, ZNF33A, HEATR4, MAP1LC3B2, OR4P4, OR8J3, TPTE, ISYNA1, MUC6, CHD3, KRTAP5-2, USP24, SLC5A8, ZNF852, PTPRC, SIGLEC7, LILRB3, DDX4, PRAP1, CFAP100, DPH1, USP47,
KMT2C, MDN1, CDH26, KRABD5, FMR1, GALNT13, DMD, VWF, RAB40C, DDIT3, TXNIP, LCE6A, STAC2, MMP21, ATP2B3, SELENBP1, ATP10B, FAM186A, CES5A, ALOX12B, SLA2, FRG1BP
